INDIRUBIN-3'-MONOXIME
Homo sapiens, DGIdb

Targets (19):
- ARSA (arylsulfatase A): DTC
- ATXN2 (ataxin 2): DTC
- CBX1 (chromobox 1): DTC
- CDK1 (cyclin dependent kinase 1): DTC
- CYP1A2 (cytochrome P450 family 1 subfamily A member 2): DTC
- CYP2C19 (cytochrome P450 family 2 subfamily C member 19): DTC
- CYP2D6 (cytochrome P450 family 2 subfamily D member 6 (gene/pseudogene)): DTC
- CYP3A4 (cytochrome P450 family 3 subfamily A member 4): DTC
- EHMT2 (euchromatic histone lysine methyltransferase 2): DTC
- GSK3B (glycogen synthase kinase 3 beta): inhibitor; GuideToPharmacology
- HTT (huntingtin): DTC
- MAPK1 (mitogen-activated protein kinase 1): DTC
- MAPT (microtubule associated protein tau): DTC
- MPHOSPH8 (M-phase phosphoprotein 8): DTC
- NPC1 (NPC intracellular cholesterol transporter 1): DTC
- PKM (pyruvate kinase M1/2): DTC
- SMN1 (survival of motor neuron 1, telomeric): DTC
- SMN2 (survival of motor neuron 2, centromeric): DTC
- TP53 (tumor protein p53): DTC
